Organism: Danio rerio
Source: Alliance of Genome Resources disease annotations
Evidence codes: IEA electronic annotation

Associated genes (1):
- bcat2 (branched chain amino acid transaminase 2): implicated via orthology, IEA based on BCAT2 (Hsa)

Disease: hypervalinemia and hyperleucine-isoleucinemia
An amino acid metabolic characterized by highly elevated plasma valine and leucine concentrations that has material basis in compound heterozygous mutation in the BCAT2 gene on chromosome 19q13.
Identifier: DOID:0060950
Synonyms: BCAT2-RELATED CONDITION; branched-chain aminotransferase 2 deficiency; BRANCHED-CHAIN AMINOTRANSFERASE DEFICIENCY; HVLI
Parent terms: is a autosomal recessive disease; is a Valinemia
